Organism: Danio rerio
Source: FishEnrichr library GO Biological Process 2018
Set type: genes annotated to a Gene Ontology biological process

Genes (50):
- pdgfc (platelet derived growth factor c)
- sema3fb (sema domain, immunoglobulin domain (Ig), short basic domain, secreted, (semaphorin) 3Fb)
- pdgfaa (platelet-derived growth factor alpha polypeptide a)
- sema4ba (sema domain, immunoglobulin domain (Ig), transmembrane domain (TM) and short cytoplasmic domain, (semaphorin) 4Ba)
- sema3g (semaphorin 3G)
- sema6cb (semaphorin 6Cb)
- sema4d (sema domain, immunoglobulin domain (Ig), transmembrane domain (TM) and short cytoplasmic domain, (semaphorin) 4D)
- pdgfd (platelet derived growth factor d)
- hgfa (hepatocyte growth factor a)
- elp6 (elongator acetyltransferase complex subunit 6)
- pdgfba (platelet derived growth factor subunit Ba)
- si:ch211-113g11
- sema7a (semaphorin 7A (JohnMiltonHagen blood group))
- znf703 (zinc finger protein 703)
- sema3aa (sema domain, immunoglobulin domain (Ig), short basic domain, secreted, (semaphorin) 3Aa)
- s1pr1 (sphingosine-1-phosphate receptor 1)
- sema3h (sema domain, immunoglobulin domain (Ig), short basic domain, secreted, (semaphorin) 3H)
- sema3e (sema domain, immunoglobulin domain (Ig), short basic domain, secreted, (semaphorin) 3E)
- sema6d (semaphorin 6D)
- sema4c (sema domain, immunoglobulin domain (Ig), transmembrane domain (TM) and short cytoplasmic domain, (semaphorin) 4C)
- cxcl12a (C-X-C motif chemokine ligand 12a)
- sema5ba (sema domain, seven thrombospondin repeats (type 1 and type 1-like), transmembrane domain (TM) and short cytoplasmic domain, (semaphorin) 5Ba)
- cxcl12b (C-X-C motif chemokine ligand 12b)
- sema4gb (sema domain, immunoglobulin domain (Ig), transmembrane domain (TM) and short cytoplasmic domain, (semaphorin) 4Gb)
- pdgfab (platelet-derived growth factor alpha polypeptide b)
- sema3d (sema domain, immunoglobulin domain (Ig), short basic domain, secreted, (semaphorin) 3D)
- sema3ga (sema domain, immunoglobulin domain (Ig), short basic domain, secreted, (semaphorin) 3Ga)
- sema5a (sema domain, seven thrombospondin repeats (type 1 and type 1-like), transmembrane domain (TM) and short cytoplasmic domain, (semaphorin) 5A)
- ptp4a1 (protein tyrosine phosphatase 4A1)
- sema4ab (sema domain, immunoglobulin domain (Ig), transmembrane domain (TM) and short cytoplasmic domain, (semaphorin) 4Ab)
- sema3b (sema domain, immunoglobulin domain (Ig), short basic domain, secreted, (semaphorin) 3B)
- sema3c (sema domain, immunoglobulin domain (Ig), short basic domain, secreted, (semaphorin) 3C)
- fgf8a (fibroblast growth factor 8a)
- sema6bb (sema domain, transmembrane domain (TM), and cytoplasmic domain, (semaphorin) 6Bb)
- si:ch211-129c21
- cfap20 (cilia and flagella associated protein 20)
- elp5 (elongator acetyltransferase complex subunit 5)
- wnt11 (wingless-type MMTV integration site family, member 11)
- sema4ga (sema domain, immunoglobulin domain (Ig), transmembrane domain (TM) and short cytoplasmic domain, (semaphorin) 4Ga)
- sema4e (semaphorin 4e)
- pdgfbb (platelet derived growth factor subunit Bb)
- sema3fa (sema domain, immunoglobulin domain (Ig), short basic domain, secreted, (semaphorin) 3Fa)
- fgf3 (fibroblast growth factor 3)
- mxtx1 (mix-type homeobox gene 1)
- fgf1a (fibroblast growth factor 1a)
- ptk2aa (protein tyrosine kinase 2aa)
- sema4bb (sema domain, immunoglobulin domain (Ig), transmembrane domain (TM) and short cytoplasmic domain, (semaphorin) 4Bb)
- sema5bb (sema domain, seven thrombospondin repeats (type 1 and type 1-like), transmembrane domain (TM) and short cytoplasmic domain, (semaphorin) 5Bb)
- sema3gb (sema domain, immunoglobulin domain (Ig), short basic domain, secreted, (semaphorin) 3Gb)
- si:dkey-49n23

Gene list: positive regulation of cell motility (GO:2000147)
